HSD17B8
Homo sapiens, Enrichr library BioPlex 2017

Set type: proteins that physically interact with the named protein or belong to its complex
Resource: http://bioplex.hms.harvard.edu/

Genes (10):
ZNF414, TAFA3, SEPTIN3, HNRNPF, MOCOS, CBR4, ANGPTL7, MTIF2, OXLD1, SUSD4
